# regulation of protein localization to centrosome

Organism: Macaca mulatta
Source: Gene Ontology annotations
Aspect: biological process
Evidence codes: IBA biological aspect of ancestor; IEA electronic annotation

Any process that modulates the frequency, rate or extent of protein localization to centrosome.

Genes annotated directly (3):
- CEP72 (centrosomal protein 72): involved in, IBA; IEA
- RAB11A (RAB11A, member RAS oncogene family): involved in, IEA
- RAB11FIP3 (RAB11 family interacting protein 3): involved in, IEA

Further genes annotated to more specific terms (8):
- UBXN2B (UBX domain protein 2B)
- MARK4 (microtubule affinity regulating kinase 4)
- NSFL1C (NSFL1 cofactor)
- NUP62 (nucleoporin 62)
- GSK3B (glycogen synthase kinase 3 beta)
- BICD1 (BICD cargo adaptor 1)
- APC (APC regulator of WNT signaling pathway)
- PARD6A (par-6 family cell polarity regulator alpha)

Identifier: GO:1904779
Synonyms: regulation of protein localisation to centrosome
Parent terms: is a regulation of protein localization
Regulates: regulates protein localization to centrosome
Child terms with annotated genes: negative regulation of protein localization to centrosome (3); positive regulation of protein localization to centrosome (6)
